Compound: LUMEFANTRINE
Species: Homo sapiens
Database: DGIdb

Targets (3):
- ABCC2 (ATP binding cassette subfamily C member 2): PharmGKB
- ATP1A1 (ATPase Na+/K+ transporting subunit alpha 1): TTD
- CYP3A4 (cytochrome P450 family 3 subfamily A member 4): PharmGKB
